Organism: Homo sapiens
Source: miEAA, miRPathDB GO Biological process mature

microRNAs (7):
hsa-miR-30a-5p, hsa-miR-429, hsa-miR-29b-3p, hsa-miR-300, hsa-miR-29a-3p, hsa-miR-200c-3p, hsa-miR-200b-3p

microRNA set: COPII-coated vesicle cargo loading
